# positive regulation of eosinophil degranulation (GO:0043311)

Organism: Mus musculus
Source: miEAA, GO Annotations indirect mature

microRNAs (3):
- mmu-miR-329-3p
- mmu-miR-362-3p
- mmu-miR-466q
